EFCAB7 (Homo sapiens): relations recorded in curated interaction databases

EFCAB7 interacts with AKAP14 (IntAct/BioGRID) [PMID 26186194, 28514442, 33961781]; DVL2 (BioGRID) [PMID 34299191]; H1-5 (IntAct/BioGRID) [PMID 30021884]; MCC (BioGRID) [PMID 33961781]; MYL12B (BioGRID) [PMID 33961781]; NRGN (IntAct/BioGRID) [PMID 28514442, 33961781]; PRC1 (BioGRID) [PMID 31586073]; RFFL (IntAct/BioGRID) [PMID 26186194, 28514442, 33961781]; RNF34 (IntAct/BioGRID) [PMID 28514442, 33961781]; SOX2 (BioGRID) [PMID 34732716]; SPA17 (IntAct/BioGRID) [PMID 26186194, 28514442, 33961781]; TTC23 (BioGRID) [PMID 33961781]; TTC23L (IntAct/BioGRID) [PMID 26186194, 28514442, 33961781]; YWHAE (BioGRID) [PMID 35271311]; YWHAG (BioGRID) [PMID 35271311].